Western equine encephalitis virus nonstructural protein nsP3
Homo sapiens, Enrichr library Virus-Host PPI P-HIPSTer 2020

Set type: human proteins that interact, or are predicted to interact, with a virus or viral protein
Resource: http://phipster.org/

Genes (15):
- ARHGEF4 (Rho guanine nucleotide exchange factor 4)
- FN1 (fibronectin 1)
- GRB2 (growth factor receptor bound protein 2)
- ITGA4 (integrin subunit alpha 4)
- RB1 (RB transcriptional corepressor 1)
- SFN (stratifin)
- SRC (SRC proto-oncogene, non-receptor tyrosine kinase)
- STAT1 (signal transducer and activator of transcription 1)
- STAT3 (signal transducer and activator of transcription 3)
- YWHAB (tyrosine 3-monooxygenase/tryptophan 5-monooxygenase activation protein beta)
- YWHAE (tyrosine 3-monooxygenase/tryptophan 5-monooxygenase activation protein epsilon)
- YWHAG (tyrosine 3-monooxygenase/tryptophan 5-monooxygenase activation protein gamma)
- YWHAH (tyrosine 3-monooxygenase/tryptophan 5-monooxygenase activation protein eta)
- YWHAQ (tyrosine 3-monooxygenase/tryptophan 5-monooxygenase activation protein theta)
- YWHAZ (tyrosine 3-monooxygenase/tryptophan 5-monooxygenase activation protein zeta)
